GO term: plasma membrane proton-transporting V-type ATPase complex
Species: Xenopus tropicalis
Database: Gene Ontology annotations
Description: A proton-transporting two-sector ATPase complex found in the plasma membrane.
Identifier: GO:0033181
Synonyms: plasma membrane hydrogen ion-transporting ATPase
Parent terms: is a proton-transporting V-type ATPase complex; is a plasma membrane protein complex
Aspect: cellular component
Evidence codes: IBA biological aspect of ancestor

Genes annotated directly (2):
- atp6v0d1 (ATPase, H+ transporting, lysosomal 38kDa, V0 subunit d1): part of, IBA
- atp6v0d2 (ATPase, H+ transporting, lysosomal 38kDa, V0 subunit d2): part of, IBA
